Small nucleolar ribonucleoprotein complex
Homo sapiens, Enrichr library Jensen COMPARTMENTS

Set type: proteins located in a subcellular compartment
Resource: http://compartments.jensenlab.org/

Genes (18):
- LSM7 (LSM7 homolog, U6 small nuclear RNA and mRNA degradation associated)
- NOP58 (NOP58 ribonucleoprotein)
- SNRPG (small nuclear ribonucleoprotein polypeptide G)
- POP4 (POP4 ribonuclease P/MRP subunit)
- SNRNP40 (small nuclear ribonucleoprotein U5 subunit 40)
- POP1 (POP1 ribonuclease P/MRP subunit)
- DKC1 (dyskerin pseudouridine synthase 1)
- NHP2 (NHP2 ribonucleoprotein)
- RRP9 (ribosomal RNA processing 9, U3 small nucleolar RNA binding protein)
- GAR1 (GAR1 ribonucleoprotein)
- MPHOSPH10 (M-phase phosphoprotein 10)
- SNU13 (small nuclear ribonucleoprotein 13)
- SNRPF (small nuclear ribonucleoprotein polypeptide F)
- NAF1 (nuclear assembly factor 1 ribonucleoprotein)
- FBL (fibrillarin rRNA 2'-O-methyltransferase)
- NOP10 (NOP10 ribonucleoprotein)
- LSM6 (LSM6 homolog, U6 small nuclear RNA and mRNA degradation associated)
- NOP56 (NOP56 ribonucleoprotein)
